Elevated expression in Bladder Urothelial Carcinoma (TCGA) (cancer)
Homo sapiens, Human Protein Atlas

Genes (186):
- UPK3A: (group enriched, 140.3 pTPM)
- PRL: (cancer enhanced, 2.2 pTPM)
- KCNG1: (cancer enriched, 48.3 pTPM)
- RARRES1: (cancer enhanced, 189.0 pTPM)
- DENND2C: (group enriched, 2.7 pTPM)
- CTAG1A: (cancer enhanced, 12.6 pTPM)
- CASP14: (group enriched, 104.3 pTPM)
- XAGE2: (cancer enhanced, 8.0 pTPM)
- DSC3: (group enriched, 44.6 pTPM)
- DRGX: (cancer enhanced, 1.2 pTPM)
- SOST: (group enriched, 7.8 pTPM)
- IVL: (group enriched, 109.0 pTPM)
- OSR1: (cancer enhanced, 22.6 pTPM)
- PADI3: (cancer enhanced, 31.8 pTPM)
- CYP4F8: (cancer enhanced, 16.2 pTPM)
- MTUS2: (cancer enhanced, 2.4 pTPM)
- H2AC21: (cancer enhanced, 4.2 pTPM)
- VSIG8: (group enriched, 3.4 pTPM)
- PSORS1C2: (cancer enhanced, 24.6 pTPM)
- POU4F3: (cancer enhanced, 2.8 pTPM)
- H3C7: (cancer enhanced, 8.5 pTPM)
- CAPNS2: (group enriched, 29.3 pTPM)
- NECTIN4: (cancer enhanced, 112.2 pTPM)
- FAT2: (group enriched, 21.5 pTPM)
- SIGLEC5: (cancer enriched, 26.7 pTPM)
- SNCG: (group enriched, 646.8 pTPM)
- SNX31: (cancer enriched, 44.7 pTPM)
- FABP4: (group enriched, 50.2 pTPM)
- LYPD3: (group enriched, 301.7 pTPM)
- FXYD4: (group enriched, 53.2 pTPM)
- LOC128031834: (cancer enhanced, 6.1 pTPM)
- HSFY1: (cancer enriched, 1.1 pTPM)
- ACTC1: (cancer enhanced, 58.3 pTPM)
- GATA2: (group enriched, 22.5 pTPM)
- SIGLEC6: (group enriched, 2.8 pTPM)
- PLA2G2F (phospholipase A2 group IIF): (cancer enriched, 54.9 pTPM)
- H4C2: (group enriched, 6.4 pTPM)
- ANKRD65: (cancer enhanced, 89.9 pTPM)
- NHLH1 (nescient helix-loop-helix 1): (group enriched, 1.7 pTPM)
- TRAJ29 (T cell receptor alpha joining 29): (cancer enhanced, 1.5 pTPM)
- H3Y1 (H3.Y histone 1): (group enriched, 1.2 pTPM)
- IGF2: (cancer enhanced, 958.2 pTPM)
- ANGPT4: (cancer enhanced, 1.1 pTPM)
- ATP1A4: (group enriched, 2.4 pTPM)
- CST6: (group enriched, 125.2 pTPM)
- SLC1A6: (cancer enriched, 45.4 pTPM)
- SPTSSB: (cancer enhanced, 50.5 pTPM)
- UPK1B: (cancer enhanced, 296.4 pTPM)
- SPOCD1: (group enriched, 11.3 pTPM)
- KRT24: (group enriched, 19.4 pTPM)
- AKNAD1: (cancer enhanced, 1.1 pTPM)
- IL1A: (group enriched, 22.9 pTPM)
- ARHGAP23: (cancer enhanced, 61.1 pTPM)
- SPMIP8: (cancer enhanced, 2.7 pTPM)
- RADX: (cancer enhanced, 8.1 pTPM)
- SCNN1G: (cancer enhanced, 15.0 pTPM)
- BTBD16: (cancer enriched, 15.6 pTPM)
- LHX3: (cancer enhanced, 1.1 pTPM)
- HTR7: (group enriched, 3.1 pTPM)
- SPOCK3: (group enriched, 5.1 pTPM)
- HSD3B1: (cancer enhanced, 4.0 pTPM)
- CLCA2: (group enriched, 61.6 pTPM)
- LOC128092251: (cancer enriched, 1.3 pTPM)
- S100A2: (group enriched, 2907.7 pTPM)
- AMELX: (group enriched, 7.3 pTPM)
- GNG8: (cancer enriched, 45.1 pTPM)
- SYT8: (cancer enhanced, 23.7 pTPM)
- KRT20: (group enriched, 47.9 pTPM)
- MYCL: (cancer enhanced, 63.4 pTPM)
- LOC128031836: (cancer enhanced, 1.4 pTPM)
- GHRH: (cancer enriched, 25.7 pTPM)
- ANXA8L1: (group enriched, 76.6 pTPM)
- ASPG (asparaginase): (group enriched, 7.2 pTPM)
- VGLL1: (cancer enriched, 170.4 pTPM)
- S100P: (cancer enhanced, 2315.6 pTPM)
- RNF223: (cancer enhanced, 9.2 pTPM)
- MAGEA8: (cancer enhanced, 2.6 pTPM)
- ENSG00000268465: (cancer enhanced, 1.0 pTPM)
- TP63: (group enriched, 55.5 pTPM)
- GDPD3: (cancer enhanced, 63.3 pTPM)
- ACER2: (cancer enhanced, 16.4 pTPM)
- SPINT3: (cancer enriched, 1.6 pTPM)
- HCAR3: (group enriched, 12.9 pTPM)
- PTGES: (cancer enhanced, 121.3 pTPM)
- ERVV-1: (cancer enhanced, 1.7 pTPM)
- KRT13: (group enriched, 1729.0 pTPM)
- SCNN1B: (cancer enhanced, 54.0 pTPM)
- CBY2: (cancer enhanced, 2.1 pTPM)
- SPANXA2: (cancer enhanced, 8.3 pTPM)
- CRH: (cancer enriched, 63.7 pTPM)
- EVX1: (cancer enhanced, 4.9 pTPM)
- TH (tyrosine hydroxylase): (group enriched, 8.5 pTPM)
- SPANXB1: (cancer enhanced, 11.1 pTPM)
- ENSG00000263020: (cancer enhanced, 2.0 pTPM)
- CYP24A1: (cancer enhanced, 32.8 pTPM)
- KRT79: (cancer enhanced, 8.6 pTPM)
- FRRS1: (cancer enhanced, 21.7 pTPM)
- H2BC10: (cancer enhanced, 5.2 pTPM)
- SLC39A2: (cancer enhanced, 19.2 pTPM)
- PSCA: (cancer enriched, 1552.3 pTPM)
- KRT7: (cancer enhanced, 2593.1 pTPM)
- SLITRK6: (cancer enhanced, 21.1 pTPM)
- GUCA2A: (group enriched, 18.7 pTPM)
- TNNI2: (group enriched, 29.6 pTPM)
- ACTG2: (group enriched, 377.0 pTPM)
- CALHM3: (group enriched, 3.4 pTPM)
- UPK1A: (cancer enriched, 241.0 pTPM)
- SLC14A1: (cancer enhanced, 36.9 pTPM)
- PRSS56: (group enriched, 18.5 pTPM)
- IGFL1: (cancer enhanced, 139.2 pTPM)
- UPK3B: (group enriched, 51.7 pTPM)
- H1-5: (group enriched, 12.8 pTPM)
- CCR7: (cancer enhanced, 18.1 pTPM)
- ARHGAP40: (cancer enhanced, 14.3 pTPM)
- MSX2: (cancer enhanced, 33.2 pTPM)
- PCP4L1: (cancer enhanced, 41.0 pTPM)
- GATA3: (group enriched, 125.8 pTPM)
- ZSCAN4: (cancer enhanced, 1.2 pTPM)
- NNAT: (group enriched, 56.9 pTPM)
- KISS1: (cancer enhanced, 25.5 pTPM)
- MYLK4: (cancer enhanced, 3.7 pTPM)
- FOXN1: (group enriched, 3.3 pTPM)
- CALML3: (group enriched, 222.3 pTPM)
- H1-3: (cancer enhanced, 10.0 pTPM)
- WNT6: (group enriched, 3.8 pTPM)
- NIPAL4: (cancer enhanced, 20.5 pTPM)
- NAA11: (group enriched, 1.2 pTPM)
- TNNT3: (group enriched, 26.6 pTPM)
- ADIRF: (cancer enhanced, 1604.0 pTPM)
- CYP1A2: (group enriched, 16.9 pTPM)
- IL9R: (cancer enhanced, 2.9 pTPM)
- IFITM10: (cancer enhanced, 1.9 pTPM)
- PLA2G4D: (group enriched, 1.7 pTPM)
- UPK2: (cancer enriched, 550.8 pTPM)
- KRTAP3-1: (group enriched, 4.0 pTPM)
- GRHL3: (group enriched, 54.4 pTPM)
- MAGEA10 (MAGE family member A10): (cancer enhanced, 9.5 pTPM)
- FGF8: (group enriched, 3.5 pTPM)
- SP6: (cancer enhanced, 18.6 pTPM)
- PM20D1: (cancer enriched, 20.5 pTPM)
- CYP1A1: (group enriched, 118.6 pTPM)
- GNAT3: (group enriched, 1.8 pTPM)
- PNMT: (group enriched, 82.9 pTPM)
- BMP3: (cancer enhanced, 9.9 pTPM)
- S1PR5: (group enriched, 14.6 pTPM)
- KRT23: (cancer enhanced, 32.9 pTPM)
- DHRS2: (cancer enhanced, 782.0 pTPM)
- CYP4B1: (cancer enhanced, 84.1 pTPM)
- INA: (group enriched, 22.9 pTPM)
- LY6D: (group enriched, 854.6 pTPM)
- LOC128092246: (cancer enhanced, 1.2 pTPM)
- NCCRP1: (group enriched, 72.7 pTPM)
- GABBR2: (group enriched, 6.9 pTPM)
- LOC128031832: (cancer enhanced, 1.8 pTPM)
- GSTM1: (cancer enhanced, 484.7 pTPM)
- GJB5: (group enriched, 40.1 pTPM)
- ALPP: (cancer enhanced, 13.3 pTPM)
- ACSM6: (cancer enriched, 1.5 pTPM)
- UGT1A10: (cancer enhanced, 85.1 pTPM)
- VSIG2: (cancer enhanced, 121.9 pTPM)
- TMEM40: (cancer enhanced, 53.7 pTPM)
- RIPPLY2: (group enriched, 8.8 pTPM)
- SERPINB2: (group enriched, 30.6 pTPM)
- ACP7: (group enriched, 1.9 pTPM)
- ASCL3: (group enriched, 1.6 pTPM)
- SOX14: (cancer enhanced, 3.0 pTPM)
- PPARG: (cancer enhanced, 111.3 pTPM)
- GPR87: (group enriched, 34.9 pTPM)
- TAC3: (cancer enriched, 93.2 pTPM)
- TRAJ38: (cancer enhanced, 1.8 pTPM)
- CCER2: (group enriched, 10.1 pTPM)
- PRR9: (cancer enhanced, 12.4 pTPM)
- GPR78: (group enriched, 3.9 pTPM)
- UGT1A8: (cancer enriched, 22.2 pTPM)
- MAGEA9B: (cancer enhanced, 14.9 pTPM)
- KLHDC7B: (group enriched, 65.8 pTPM)
- HS3ST6: (cancer enhanced, 5.6 pTPM)
- CYP4F22: (group enriched, 18.1 pTPM)
- VGLL3: (cancer enhanced, 12.0 pTPM)
- KRTAP5-9: (cancer enhanced, 2.4 pTPM)
- HPGD: (cancer enhanced, 97.6 pTPM)
- CLIC3: (cancer enhanced, 169.6 pTPM)
- AQP3: (group enriched, 524.5 pTPM)
- H3C2: (cancer enhanced, 14.5 pTPM)
- S100A3: (group enriched, 107.5 pTPM)
- ODAPH: (cancer enhanced, 5.1 pTPM)
